Organism: Homo sapiens
Source: GenCC gene-disease validity submissions

Genes (1):
- AKT1 (AKT serine/threonine kinase 1): strong (autosomal dominant, Labcorp Genetics (formerly Invitae)) PMID:16883308 PMID:20489726; definitive (autosomal dominant, G2P) PMID:21793738 PMID:22876373; strong (autosomal dominant, PanelApp Australia) PMID:21793738 PMID:33030203

Disease: Proteus syndrome
Identifier: MONDO:0008318
